Organism: Homo sapiens
Source: Harmonizome dataset GO Biological Process Annotations 2015
Set type: biological process

Genes (9):
KIF1B, LRPPRC, MAP1B, MAP1S, MAPT, RHOT1, RHOT2, UBB, UXT

Gene list: establishment of mitochondrion localization, microtubule-mediated
The directed movement of the mitochondrion to a specific location, by a process involving microtubules. (Gene Ontology, GO_0034643)
Link: http://amigo.geneontology.org/amigo/term/GO:0034643
